hsa-let-7f
Homo sapiens, Harmonizome dataset TargetScan Predicted Nonconserved microRNA Targets

Link: http://www.targetscan.org/cgi-bin/targetscan/vert_70/targetscan.cgi?mirg=hsa-let-7f
Set type: microRNA
Association: target gene-microRNA associations predicted using nonconserved miRNA seed sequences
Measurement: association by computational motif search

Genes (132):
- VIRMA (vir like m6A methyltransferase associated)
- ESR2 (estrogen receptor 2)
- ZBP1 (Z-DNA binding protein 1)
- ARG2 (arginase 2)
- PRR23A (proline rich 23A)
- ZCCHC9 (zinc finger CCHC-type containing 9)
- SIGLEC14 (sialic acid binding Ig like lectin 14)
- PARS2 (prolyl-tRNA synthetase 2, mitochondrial)
- CYP4F2 (cytochrome P450 family 4 subfamily F member 2)
- FMO4 (flavin containing dimethylaniline monoxygenase 4)
- ATG10 (autophagy related 10)
- PLPP5 (phospholipid phosphatase 5)
- TNFSF10 (TNF superfamily member 10)
- POLQ (DNA polymerase theta)
- ZNF343 (zinc finger protein 343)
- ABT1 (activator of basal transcription 1)
- PUS7L (pseudouridine synthase 7 like)
- ZNF215 (zinc finger protein 215)
- ZNF10 (zinc finger protein 10)
- ZNF763 (zinc finger protein 763)
- IL22RA1 (interleukin 22 receptor subunit alpha 1)
- RBM19 (RNA binding motif protein 19)
- ZNF792 (zinc finger protein 792)
- SIGLEC5 (sialic acid binding Ig like lectin 5)
- POM121L12 (POM121 transmembrane nucleoporin like 12)
- FAM20A (FAM20A golgi associated secretory pathway pseudokinase)
- DDTL (D-dopachrome tautomerase like)
- PLA2G2F (phospholipase A2 group IIF)
- RPL36A (ribosomal protein L36a)
- LHCGR (luteinizing hormone/choriogonadotropin receptor)
- IFT80 (intraflagellar transport 80)
- TSEN34 (tRNA splicing endonuclease subunit 34)
- ST7L (suppression of tumorigenicity 7 like)
- STAG3 (STAG3 cohesin complex component)
- TMEM144 (transmembrane protein 144)
- C18ORF21
- CRTAM (cytotoxic and regulatory T cell molecule)
- SDR42E1 (short chain dehydrogenase/reductase family 42E, member 1)
- BTN2A1 (butyrophilin subfamily 2 member A1)
- RMI2 (RecQ mediated genome instability 2)
- DOK3 (docking protein 3)
- AMACR (alpha-methylacyl-CoA racemase)
- SSX4 (SSX family member 4)
- CTPS2 (CTP synthase 2)
- VPS33A (VPS33A core subunit of CORVET and HOPS complexes)
- FNDC9 (fibronectin type III domain containing 9)
- MRM1 (mitochondrial rRNA methyltransferase 1)
- SSX4B (SSX family member 4B)
- MUC4 (mucin 4, cell surface associated)
- SSX5 (SSX family member 5)
- STARD4 (StAR related lipid transfer domain containing 4)
- PARP16 (poly(ADP-ribose) polymerase family member 16)
- RGPD6 (RANBP2 like and GRIP domain containing 6)
- RGPD8 (RANBP2 like and GRIP domain containing 8)
- DIP2A (DIP2 acetate--CoA ligase A)
- RFT1 (RFT1 glycolipid translocator homolog)
- SLC25A40 (solute carrier family 25 member 40)
- ZNF587 (zinc finger protein 587)
- PKD1L2 (polycystin 1 like 2 (gene/pseudogene))
- SSX7 (SSX family member 7)
- SPRYD7 (SPRY domain containing 7)
- RGPD5 (RANBP2 like and GRIP domain containing 5)
- XG (Xg glycoprotein (Xg blood group))
- GPIHBP1 (glycosylphosphatidylinositol anchored high density lipoprotein binding protein 1)
- CD80 (CD80 molecule)
- ROBO4 (roundabout guidance receptor 4)
- AGXT2 (alanine--glyoxylate aminotransferase 2)
- ZNF268 (zinc finger protein 268)
- TRMT10A (tRNA methyltransferase 10A)
- H2BC18 (H2B clustered histone 18)
- PRIM2 (DNA primase subunit 2)
- MC2R (melanocortin 2 receptor)
- MMS22L (MMS22 like, DNA repair protein)
- STARD9 (StAR related lipid transfer domain containing 9)
- TEPSIN (TEPSIN adaptor related protein complex 4 accessory protein)
- MAN2A2 (mannosidase alpha class 2A member 2)
- PABIR3 (PABIR family member 3)
- RPL34 (ribosomal protein L34)
- FBXW4 (F-box and WD repeat domain containing 4)
- KIF27 (kinesin family member 27)
- DARS2 (aspartyl-tRNA synthetase 2, mitochondrial)
- ODF2L (outer dense fiber of sperm tails 2 like)
- UGT3A1 (UDP glycosyltransferase family 3 member A1)
- KRT5 (keratin 5)
- SUOX (sulfite oxidase)
- DYNC2LI1 (dynein cytoplasmic 2 light intermediate chain 1)
- ZC3HAV1 (zinc finger CCCH-type containing, antiviral 1)
- AGBL1 (AGBL carboxypeptidase 1)
- BLOC1S1 (biogenesis of lysosomal organelles complex 1 subunit 1)
- TMEM132E-DT (TMEM132E divergent transcript)
- NUDT15 (nudix hydrolase 15)
- ZNF417 (zinc finger protein 417)
- TMEM167A (transmembrane protein 167A)
- NOTCH2NLA (notch 2 N-terminal like A)
- C3orf38 (chromosome 3 open reading frame 38)
- ABHD14B (abhydrolase domain containing 14B)
- NUGGC (nuclear GTPase, germinal center associated)
- SMARCAD1 (SNF2 related chromatin remodeling ATPase with DExD box 1)
- CASZ1 (castor zinc finger 1)
- USB1 (U6 snRNA biogenesis phosphodiesterase 1)
- CCL16 (C-C motif chemokine ligand 16)
- ZNF577 (zinc finger protein 577)
- TFEC (transcription factor EC)
- TEKT4P2 (tektin 4 pseudogene 2)
- WDR73 (WD repeat domain 73)
- ACTMAP (actin maturation protease)
- H6PD (hexose-6-phosphate dehydrogenase/glucose 1-dehydrogenase)
- CDIN1 (CDAN1 interacting nuclease 1)
- GPAT3 (glycerol-3-phosphate acyltransferase 3)
- SLC35A2 (solute carrier family 35 member A2)
- NAT14 (N-acetyltransferase 14 (putative))
- DTX3L (deltex E3 ubiquitin ligase 3L)
- PDLIM7 (PDZ and LIM domain 7)
- EMB (embigin)
- FMO2 (flavin containing dimethylaniline monoxygenase 2)
- HNRNPUL1 (heterogeneous nuclear ribonucleoprotein U like 1)
- CDKAL1 (CDKAL1 threonylcarbamoyladenosine tRNA methylthiotransferase)
- RSKR (ribosomal protein S6 kinase related)
- ANAPC13 (anaphase promoting complex subunit 13)
- DAPK2 (death associated protein kinase 2)
- RBM12B (RNA binding motif protein 12B)
- KCTD14 (potassium channel tetramerization domain containing 14)
- DCN (decorin)
- AURKA (aurora kinase A)
- CDH1 (cadherin 1)
- PLGLB1 (plasminogen like B1)
- PLCXD1 (phosphatidylinositol specific phospholipase C X domain containing 1)
- PLGLB2 (plasminogen like B2)
- GOLGA6L9 (golgin A6 family like 9)
- RFWD3 (ring finger and WD repeat domain 3)
- NDUFC2-KCTD14 (NDUFC2-KCTD14 readthrough)
- MIMS1 (mitochondrial inner membrane structural 1)
